DED1
Saccharomyces cerevisiae, Enrichr library PPI Hub Proteins

Set type: proteins that physically interact with the named protein or belong to its complex
Resource: http://amp.pharm.mssm.edu/X2K

Genes (133):
- RIX7 (putative AAA family ATPase RIX7)
- FUN19 (Fun19p)
- SSB1 (Hsp70 family ATPase SSB1)
- CCT3 (chaperonin-containing T-complex subunit CCT3)
- SFR1
- AEP1 (Aep1p)
- RSM19 (mitochondrial 37S ribosomal protein uS19m RSM19)
- SLC1 (1-acylglycerol-3-phosphate O-acyltransferase SLC1)
- RIO2 (protein kinase RIO2)
- RSM7 (mitochondrial 37S ribosomal protein uS7m RSM7)
- BRE5 (Bre5p)
- NAM9 (mitochondrial 37S ribosomal protein uS4m NAM9)
- PRT1 (translation initiation factor eIF3 core subunit b)
- MRP21 (mitochondrial 37S ribosomal protein bS21m MRP21)
- SMX2 (mRNA splicing protein SMX2)
- CHK1 (serine/threonine protein kinase CHK1)
- NOB1 (rRNA-binding endoribonuclease)
- SSD1 (mRNA-binding translational repressor SSD1)
- RSM26 (mitochondrial 37S ribosomal protein mS42 RSM26)
- DBP1 (putative DEAD-box ATP-dependent RNA helicase DBP1)
- SYS1 (Sys1p)
- MPE1 (cleavage polyadenylation factor subunit MPE1)
- ECM1 (Ecm1p)
- YML6 (mitochondrial 54S ribosomal protein uL4m YML6)
- RSM27 (mitochondrial 37S ribosomal protein mS33 RSM27)
- CDC24 (Rho family guanine nucleotide exchange factor CDC24)
- PCS60 (Pcs60p)
- ATG9 (autophagy protein ATG9)
- TIF5 (translation initiation factor eIF5)
- HHF1 (histone H4)
- NOT3 (CCR4-NOT core subunit NOT3)
- AIR2 (TRAMP complex RNA-binding subunit)
- MRPS17 (mitochondrial 37S ribosomal protein uS17m MRPS17)
- COQ6 (putative N,N-dimethylaniline monooxygenase COQ6)
- SEC1 (Sec1p)
- RBG2 (Rbg2p)
- ADE6 (phosphoribosylformylglycinamidine synthase)
- MRP17 (mitochondrial 37S ribosomal protein bS6m MRP17)
- SSB2 (Hsp70 family ATPase SSB2)
- MRPS8 (mitochondrial 37S ribosomal protein uS8m MRPS8)
- MAS1 (mitochondrial processing peptidase)
- GIM3 (tubulin-binding prefolding complex subunit GIM3)
- URA2 (bifunctional carbamoylphosphate synthetase/aspartate transcarbamylase)
- DPB2 (DNA polymerase epsilon noncatalytic subunit)
- SYC1 (cleavage polyadenylation factor subunit SYC1)
- MRPS12 (mitochondrial 37S ribosomal protein uS12m MRPS12)
- RVS167 (amphiphysin)
- ELO3 (fatty acid elongase ELO3)
- CDC123 (cell proliferation protein CDC123)
- SKI8 (SKI complex subunit WD repeat protein SKI8)
- MRPL16 (mitochondrial 54S ribosomal protein uL16m MRPL16)
- WHI3 (mRNA-binding protein WHI3)
- RTF1 (RNA polymerase-associated protein)
- MOT1 (DNA-binding ATPase)
- PWP2 (snoRNA-binding rRNA-processing protein PWP2)
- NTH1 (alpha,alpha-trehalase NTH1)
- MRPS5 (mitochondrial 37S ribosomal protein uS5m MRPS5)
- TAN1 (putative tRNA acetyltransferase)
- MAK21 (RNA-binding ribosome biosynthesis protein MAK21)
- RSM10 (mitochondrial 37S ribosomal protein uS10m RSM10)
- GIS2 (mRNA-binding translational activator GIS2)
- YDJ1 (type I HSP40 co-chaperone YDJ1)
- LSM4 (U6 snRNA complex subunit LSM4)
- UBP15 (ubiquitin-specific protease UBP15)
- IDP1 (isocitrate dehydrogenase (NADP(+)) IDP1)
- MET6 (5-methyltetrahydropteroyltriglutamate-homocysteine S-methyltransferase)
- CCL1 (TFIIH complex kinase subunit CCL1)
- TEF1 (translation elongation factor EF-1 alpha)
- ARD1 (peptide alpha-N-acetyltransferase complex A subunit ARD1)
- UBP10 (ubiquitin-specific protease UBP10)
- CTF18 (Ctf18p)
- SBP1 (Sbp1p)
- SRB6 (Srb6p)
- TUB2 (beta-tubulin)
- RSM22 (tRNA methyltransferase RSM22)
- MRP4 (mitochondrial 37S ribosomal protein uS2m MRP4)
- RSM23 (mitochondrial 37S ribosomal protein mS29 RSM23)
- PET123 (mitochondrial 37S ribosomal protein mS26 PET123)
- MRP13 (mitochondrial 37S ribosomal protein mS44 MRP13)
- BUD3 (Bud3p)
- NTE1 (lysophospholipase)
- PRP43 (DEAH-box ATP-dependent RNA helicase PRP43)
- CDC55 (protein phosphatase 2A regulatory subunit CDC55)
- PDR15 (ATP-binding cassette multidrug transporter PDR15)
- NIP1 (translation initiation factor eIF3 core subunit c)
- DCP2 (decapping enzyme complex catalytic subunit)
- AIR1 (TRAMP complex RNA-binding subunit)
- MRPS18 (mitochondrial 37S ribosomal protein uS11m MRPS18)
- HRR25 (serine/threonine protein kinase HRR25)
- RPL18A (60S ribosomal protein eL18 RPL18A)
- PUB1 (Pub1p)
- RSM25 (mitochondrial 37S ribosomal protein mS23 RSM25)
- SUA7 (transcription factor SUA7)
- RPL2A (60S ribosomal protein uL2 RPL2A)
- SSF1 (rRNA-binding ribosome biosynthesis protein)
- HSP42 (heat shock protein HSP42)
- UGP1 (UTP glucose-1-phosphate uridylyltransferase)
- RSM24 (mitochondrial 37S ribosomal protein mS35 RSM24)
- PUS7 (pseudouridine synthase PUS7)
- EHD3 (mitochondrial 37S ribosomal protein mS47 EHD3)
- ENP1 (snoRNA-binding rRNA-processing protein ENP1)
- GET3 (guanine nucleotide exchange factor GET3)
- TIF4632 (translation initiation factor eIF4G)
- SLF1 (Slf1p)
- BMS1 (GTPase BMS1)
- CWC23 (U2-type spliceosomal complex subunit CWC23)
- SNF6 (Snf6p)
- DHH1 (DExD/H-box ATP-dependent RNA helicase DHH1)
- PTA1 (RNA-processing protein PTA1)
- MRP51 (mitochondrial 37S ribosomal protein bS1m MRP51)
- GAR1 (H/ACA snoRNP pseudouridylase subunit GAR1)
- PSP2 (Psp2p)
- YNK1 (nucleoside diphosphate kinase)
- PSD2 (phosphatidylserine decarboxylase 2)
- SSA2 (Hsp70 family chaperone SSA2)
- MRPS28 (mitochondrial 37S ribosomal protein uS15m MRPS28)
- UBP14 (ubiquitin-specific protease UBP14)
- MRPS16 (mitochondrial 37S ribosomal protein bS16m MRPS16)
- MRP1 (mitochondrial 37S ribosomal protein mS43 MRP1)
- TIF35 (translation initiation factor eIF3 core subunit g)
- MRPS9 (mitochondrial 37S ribosomal protein uS9m MRPS9)
- DOA4 (ubiquitin-specific protease DOA4)
- MRPS35 (mitochondrial 37S ribosomal protein mS45 MRPS35)
- TSR1 (small subunit rRNA maturation protein TSR1)
- ECM30 (Ecm30p)
- SUP45 (translation termination factor eRF1)
- SAM35 (SAM complex subunit SAM35)
- HSP12 (lipid-binding protein HSP12)
- NOP2 (rRNA (cytosine-C5-)-methyltransferase NOP2)
- DPB3 (DNA polymerase epsilon noncatalytic subunit)
- TIF4631 (translation initiation factor eIF4G)
- MCX1 (Mcx1p)
- ZDS2 (Zds2p)
